Organism: Homo sapiens
Source: Harmonizome dataset DrugBank Drug Targets
Set type: drug
Association: protein-drug associations by manual literature curation
Measurement: association by literature curation

Genes (11):
CSK, GSK3B, ITK, LCK, MAPKAPK2, PDPK1, PIK3CG, PIM1, PRKCQ, SYK, ZAP70

Gene list: Staurosporine
An indolocarbazole alkaloid that has formula C28H26N4O3. (Chemical Entities of Biological Interest Ontology, CHEBI_15738)
Link: http://www.drugbank.ca/drugs/DB02010
